Organism: Schizosaccharomyces pombe
Source: PomBase single-locus phenotype annotations

Genes whose perturbation gives this phenotype (4):
- pat1 (serine/threonine protein kinase Ran1/Pat1): pat1-114 (amino_acid_mutation, Not assayed or wild type, Flow cytometry data) PMID:8001162
- cyr1 (adenylate cyclase): cyr1delta (deletion, Flow cytometry data) PMID:8001162
- cdc10 (DNA-binding transcription factor, MBF transcription factor complex subunit Cdc10): cdc10-V50 (amino_acid_mutation, Not assayed or wild type, Flow cytometry data) PMID:7796804; cdc10-129 (amino_acid_mutation, Not assayed or wild type, Flow cytometry data) PMID:7796804
- sum3 (translation initiation RNA helicase Sum3): ded1-1D5 (unknown, Not assayed or wild type, Flow cytometry data) PMID:10725227

Further genes annotated to more specific terms (70):
snf21, cdr1, res1, pop2, wis1, win1, end4, srk1, tip41, mcs4, ptc4, mei2, tor1, cpc2, atg11, tor2, mei4, cdc22, sty1, lsc1, cdc20, lsg1, fkh1, atf1, fnx1,
rep2, cdc2, wat1, srw1, pcr1, tsc1, wis4, ksg1, ppk18, prr1, dfp1, pcf1, ssp2, ecl1, tif211, pas1, rgs1, zfs1, orc1, reb1, erh1, rum1, tad3, ste11, tsc2,
nap1, atg7, pmk1, stm1, atf21, gcn2, lsk1, pfs2, sak1, fhl1, pcf2, cgs2, wsp1, rcd1, cdc25, gaf1, cek1, puc1, pmp1, fkh2

Phenotype: cell cycle arrest in mitotic G1 phase
A cellular process phenotype in which progression through the mitotic cell cycle is arrested in G1 phase.
Identifier: FYPO:0000445
Synonyms: cell cycle arrest in G1 phase during mitotic cell cycle; cell cycle arrest in mitotic G1 phase during vegetative growth; mitotic cell cycle arrest in G1 phase; mitotic G1 phase arrest
Parent terms: is a cell cycle arrest in mitotic interphase
Child terms with annotated genes: abnormal cell cycle arrest in mitotic G1 phase (72)
